# cardiac muscle cell line

Organism: Homo sapiens
Source: Harmonizome dataset TISSUES Text-mining Tissue Protein Expression Evidence Scores
Set type: tissue
Association: protein-tissue associations from automated text-mining of biomedical literature
Measurement: association by text-mining

Genes (96):
- SLC29A1 (solute carrier family 29 member 1 (Augustine blood group))
- ACTC1 (actin alpha cardiac muscle 1)
- P4HA2 (prolyl 4-hydroxylase subunit alpha 2)
- EIF3M (eukaryotic translation initiation factor 3 subunit M)
- SLC29A2 (solute carrier family 29 member 2)
- CLCF1 (cardiotrophin like cytokine factor 1)
- CAMK1 (calcium/calmodulin dependent protein kinase I)
- NPPB (natriuretic peptide B)
- FKRP (fukutin related protein)
- GPR39 (G protein-coupled receptor 39)
- TICAM2 (TIR domain containing adaptor molecule 2)
- NFATC4 (nuclear factor of activated T cells 4)
- ANXA5 (annexin A5)
- GATA4 (GATA binding protein 4)
- PIAS1 (protein inhibitor of activated STAT 1)
- CORIN (corin, serine peptidase)
- TRPM4 (transient receptor potential cation channel subfamily M member 4)
- GJA1 (gap junction protein alpha 1)
- HEPH (hephaestin)
- NPPA (natriuretic peptide A)
- GCLM (glutamate-cysteine ligase modifier subunit)
- KCNJ5 (potassium inwardly rectifying channel subfamily J member 5)
- HSPE1 (heat shock protein family E (Hsp10) member 1)
- PLN (phospholamban)
- PAM (peptidylglycine alpha-amidating monooxygenase)
- SLC40A1 (solute carrier family 40 member 1)
- MFN2 (mitofusin 2)
- GHRL (ghrelin and obestatin prepropeptide)
- CTF1 (cardiotrophin 1)
- CXADR (CXADR cell adhesion molecule)
- RACK1 (receptor for activated C kinase 1)
- CYP2J2 (cytochrome P450 family 2 subfamily J member 2)
- KLF2 (KLF transcription factor 2)
- PLA2G10 (phospholipase A2 group X)
- PROS1 (protein S)
- ORAI1 (ORAI calcium release-activated calcium modulator 1)
- AKT1 (AKT serine/threonine kinase 1)
- MYL2 (myosin light chain 2)
- GJA5 (gap junction protein alpha 5)
- POLI (DNA polymerase iota)
- GCLC (glutamate-cysteine ligase catalytic subunit)
- FKBP1A (FKBP prolyl isomerase 1A)
- STIM1 (stromal interaction molecule 1)
- ADIPOR2 (adiponectin receptor 2)
- CASP3 (caspase 3)
- CAV3 (caveolin 3)
- RYR2 (ryanodine receptor 2)
- ADIPOR1 (adiponectin receptor 1)
- ITGA6 (integrin subunit alpha 6)
- TNNT2 (troponin T2, cardiac type)
- PLA2G2A (phospholipase A2 group IIA)
- IKBKB (inhibitor of nuclear factor kappa B kinase subunit beta)
- FBP1 (fructose-bisphosphatase 1)
- DSP (desmoplakin)
- TLR5 (toll like receptor 5)
- ADRB1 (adrenoceptor beta 1)
- IGF1 (insulin like growth factor 1)
- GPX1 (glutathione peroxidase 1)
- CASP9 (caspase 9)
- TNF (tumor necrosis factor)
- ANXA2 (annexin A2)
- BMP2 (bone morphogenetic protein 2)
- ADCY2 (adenylate cyclase 2)
- GHSR (growth hormone secretagogue receptor)
- ANXA1 (annexin A1)
- DAG1 (dystroglycan 1)
- SLC2A1 (solute carrier family 2 member 1)
- THY1 (Thy-1 cell surface antigen)
- ABCC8 (ATP binding cassette subfamily C member 8)
- KCNJ11 (potassium inwardly rectifying channel subfamily J member 11)
- TTN (titin)
- FTH1 (ferritin heavy chain 1)
- PTGDS (prostaglandin D2 synthase)
- IL2 (interleukin 2)
- SMAD3 (SMAD family member 3)
- CCL13 (C-C motif chemokine ligand 13)
- GPX5 (glutathione peroxidase 5)
- GPX4 (glutathione peroxidase 4)
- FN1 (fibronectin 1)
- CAST (calpastatin)
- TSHR (thyroid stimulating hormone receptor)
- AGT (angiotensinogen)
- P2RX7 (purinergic receptor P2X 7)
- EPOR (erythropoietin receptor)
- MYH6 (myosin heavy chain 6)
- TFPI (tissue factor pathway inhibitor)
- BECN1 (beclin 1)
- HAMP (hepcidin antimicrobial peptide)
- DES (desmin)
- CDH2 (cadherin 2)
- IL18 (interleukin 18)
- TLR7 (toll like receptor 7)
- NFAT5 (nuclear factor of activated T cells 5)
- CYP2D7 (cytochrome P450 family 2 subfamily D member 7 (gene/pseudogene))
- CYP2D6 (cytochrome P450 family 2 subfamily D member 6 (gene/pseudogene))
- CAT (catalase)
